Organism: Homo sapiens
Source: miEAA, miRTarBase mature

microRNAs (1):
- hsa-miR-124-3p

microRNA set: NEU4
